Transcription factor: ZNF143 (zinc finger protein 143) (part 5 of 5)
Species: Homo sapiens
Database: UniBind robust binding sites
Method: ChIP-seq peaks with a well-placed motif match, within 1000 bases of a transcription start site; from most of the collection's experiments

Genes with a site, most supported first, continued:
ENSG00000273701, ENSG00000275634, DEPDC1B, ENSG00000287434, ELOVL7, ERCC8, NDUFAF2, SMIM15, ENSG00000251279, KIF2A, ENSG00000288643, IPO11, ENSG00000241991, RNF180, NLN, SGTB, ERBIN, SREK1, ENSG00000248846, ENSG00000251391, ENSG00000250313, ENSG00000248884, AC093523.1, SLC30A5, MAP1B,
TNPO1, ENSG00000249085, FCHO2, ENSG00000272081, TMEM171, LOC101060067, LOC340090, FOXD1, ENSG00000251604, BTF3, ENSG00000272525, ARHGEF28, HEXB, ENC1, FAM169A, ENSG00000271714, AC116337.4, GCNT4, ANKRD31, HMGCR, AC008897.2, ANKDD1B, RNU6-680P, POC5, SV2C,
ENSG00000248127, RNA5SP186, F2RL1, ENSG00000289924, ZBED3, ZBED3-AS1, PDE8B, TBCA, LHFPL2, JMY, TENT2, MTX3, THBS4-AS1, ZFYVE16, ENSG00000289317, ANKRD34B, ZCCHC9, CKMT2-AS1, SSBP2, ATG10, RPS23, ENSG00000205464, XRCC4, TMEM167A, EDIL3,
EDIL3-DT, AC010595.1, CCNH, ENSG00000285190, LOC124900200, ENSG00000250306, MEF2C, MEF2C-AS1, POLR3G, MBLAC2, ADGRV1, AC123595.1, AC123595.2, RPS18P7, ARRDC3, PCBP2P3, ENSG00000276426, MIR2277, ENSG00000287180, LOC100533629, SLF1, KIAA0825, AC025766.1, MCTP1, RHOBTB3,
AC008840.1, GGCTP1, CAST, ERAP1, AC009126.1, LNPEP, ENSG00000251513, RIOK2, AC008883.3, RGMB, RGMB-AS1, CHD1, LOC100289230, ST8SIA4, ENSG00000289912, SLCO4C1, GIN1, PPIP5K2, NUDT12, FBXL17, ENSG00000286503, FER, ENSG00000271849, MAN2A1, TMEM232,
SLC25A46, WDR36, AC008572.1, STARD4, STARD4-AS1, NREP, EPB41L4A-AS3, EPB41L4A, EPB41L4A-DT, SRP19, MCC, KCNN2, TRIM36, FEM1C, TICAM2, ENSG00000249249, TMED7, TMED7-TICAM2, ENSG00000251118, COMMD10, ENSG00000271918, SEMA6A, SEMA6A-AS2, LOC124900192, TNFAIP8,
RNA5SP190, PRR16, SRFBP1, LOX, SNCAIP-AS3, PPIC, ENSG00000249996, LINC02240, LOC105379158, ENSG00000248752, GRAMD2B, ALDH7A1, PHAX, LMNB1, LMNB1-DT, MARCHF3, C5orf63, ENSG00000279446, MEGF10, MEGF10-DT, PRRC1, SLC12A2, SLC12A2-DT, FBN2, SLC27A6,
ADAMTS19, ENSG00000249421, CHSY3, ENSG00000251680, RNU7-53P, HINT1, LYRM7, CDC42SE2, RAPGEF6, FNIP1, ENSG00000273217, ENSG00000279584, MEIKIN, P4HA2, SLC22A5, MIR3936HG, IRF1, TH2LCRR, CCNI2, SOWAHA, GDF9, UQCRQ, ZCCHC10, ENSG00000287054, HSPA4,
ENSG00000279691, AC113410.4, ENSG00000250409, VDAC1, AC008608.2, TCF7, PPP2CA, MIR3661, ENSG00000270177, ENSG00000272772, CDKL3, UBE2B, ENSG00000273345, XTBD1, LINC01843, JADE2, SAR1B, SEC24A, CAMLG, DDX46, TXNDC15, MTND4LP30, MTND3P25, PITX1, PITX1-AS1,
AC008406.3, EPIST, TGFBI, SMAD5, ENSG00000275646, HNRNPA0, FAM13B, ENSG00000246323, RNU6-1148P, REEP2, ENSG00000289267, EGR1, RPL7P19, ETF1, ENSG00000289155, CTNNA1, CTNNA1-AS1, SIL1, RNU6-572P, ENSG00000280987, SNHG4, SLC23A1, MZB1, SPATA24, CXXC5,
CXXC5-AS1, AC008667.3, AC008667.4, PSD2, NRG2, PFDN1, ANKHD1-DT, ANKHD1, ANKHD1-EIF4EBP3, EIF4EBP3, SRA1, APBB3, SLC35A4, MIR6831, ENSG00000283602, TMCO6, WDR55, HARS2, HARS1, PCDHAC1, PCDHAC2, AC010223.1, ENSG00000288892, PCDHB1-AS1, AC244517.9,
PCDHB2, PCDHB3, PCDHB9, PCDHB11, AC005618.1, PCDHGA2, PCDHGA12, PCDHGC3, DIAPH1, ENSG00000228737, RELL2, HDAC3, FCHSD1, PCDH1, ENSG00000287726, RNF14, GNPDA1, NDFIP1, SPRY4, LINC01844, ARHGAP26, NR3C1, YIPF5, KCTD16, PRELID2,
PPP2R2B, DPYSL3, JAKMIP2, ADRB2, SH3TC2, MIR584, SH3TC2-DT, ABLIM3, AFAP1L1, GRPEL2, ENSG00000285736, MIR145, RNU6-588P, PPARGC1B, CSF1R, TCOF1, ENSG00000254333, NDST1, SMIM3, GPX3, TNIP1, ENSG00000289970, CCDC69, GM2A, SLC36A1,
ATOX1, G3BP1, LOC100652758, GLRA1, MFAP3, FAM114A2, GALNT10, SAP30L, SAP30L-AS1, MIR378H, GEMIN5, MRPL22, CYFIP2, ENSG00000253653, EBF1, UBLCP1, ENSG00000288764, IL12B, ENSG00000249738, C1QTNF2, ZBED8, CCNG1, ENSG00000254186, ENSG00000253512, ENSG00000253660,
ENSG00000253978, WWC1, RARS1, SPDL1, DOCK2, MIR378E, KCNMB1, KCNIP1-OT1, RANBP17, ENSG00000253966, FGF18, AC011410.1, UBTD2, SH3PXD2B, LOC105377727, NEURL1B, ENSG00000253445, DUSP1, ERGIC1, CREBRF, NKX2-5, STC2, MSX2, DRD1, SFXN1,
HRH2, CPLX2, THOC3, CLTB, ENSG00000280139, FAF2, RNF44, CDHR2, GPRIN1, SNCB, EIF4E1B, UNC5A, UIMC1, MXD3, GRK6, ENSG00000246334, PRR7, PDLIM7, FAM193B, ENSG00000272459, B4GALT7, N4BP3, RMND5B, NHP2, ENSG00000289726,
HNRNPAB, ENSG00000289390, PHYKPL, CLK4, CCDC86P2, ZNF354B, ZNF454, HNRNPH1, HMGB3P22, MAML1, MGAT4B, SQSTM1, MRNIP, MRNIP-DT, TBC1D9B, MAPK9, MAPK9-DT, LINC00847, HEIH, ZFP62, LINC01962, ENSG00000250222, TRIM7, AC008443.4, AC008443.9,
TRIM41, MIR4638, RACK1, SNORD95, ENSG00000233937, TRIM52, ENSG00000248275, ANKRD18FP, DUSP22, ENSG00000287265, EXOC2, ENSG00000271727, AL033381.3, GMDS, GMDS-DT, WRNIP1, ENSG00000230438, SERPINB9, ENSG00000232999, RIPK1, ENSG00000272277, BPHL, TUBB2BP1, TUBB2B, ENSG00000288840,
SLC22A23, FAM50B, ENSG00000216657, PRP4K, AL138831.1, ECI2, ECI2-DT, AL136309.4, ENSG00000260239, CDYL, CDYL-AS1, PPP1R3G, FARS2, LYRM4, AL136361.1, RREB1, AL139095.5, ENSG00000238221, SSR1, RIOK1, CAGE1, ENSG00000219993, DSP, DSP-AS1, BMP6,
TXNDC5, BLOC1S5, BLOC1S5-TXNDC5, EEF1E1, LOC105374910, ENSG00000265818, TFAP2A, AL138885.2, AL138885.3, GCNT2, TMEM14B, TMEM14B-DT, ENSG00000272162, MAK, AL139807.1, AL157373.2, EDN1, SUMO2P12, SIRT5, RANBP9, RNF182, AL353152.2, ENSG00000285639, ENSG00000234261, DTNBP1,
MYLIP, RBM24, ENSG00000287559, ENSG00000288812, CAP2, FAM8A1, ENSG00000286885, KIF13A, DEK, ENSG00000217314, LNC-LBCS, ID4, ENSG00000227803, MBOAT1, E2F3, ENSG00000289981, SOX4, NRSN1, DCDC2, KAAG1, MRS2, C6orf62, LINC02828, ENSG00000288851, GMNN,
RIPOR2, RPL21P68, CARMIL1, SCGN, ENSG00000290217, TRIM38, LINC02980, H3C1, H4C1, H4C2, H1-2, H4C3, ENSG00000291336, H2BC4, H1-4, ENSG00000291338, H3C4, H3C6, H2AC9P, H1-3, H2AC10P, H2BC10, ENSG00000290789, BTN3A2, BTN2A2,
BTN3A1, BTN2A3P, BTN2A1, HCG11, HMGN4, ABT1, ZNF322, LINC00240, ENSG00000287966, ENSG00000290009, POM121L2, ZNF204P, LINC01012, H2BC13, H2AC13, ENSG00000217862, H3C10, H2BC15, H2AC15, ZSCAN16, AL358933.1, ZSCAN16-AS1, ZKSCAN8, ENSG00000176933, ZKSCAN4,
BAK1, ITPR3, LEMD2, LINC01016, GRM4, HMGA1, ENSG00000288879, SMIM29, SMIM29-AS1, RPS10, RPS10-NUDT3, PACSIN1, SPDEF, ANKS1A, PPARD, FANCE, TEAD3, FKBP5, CLPSL2, MAPK14, MAPK13, BRPF3, ENSG00000246982, STK38, SRSF3,
MTCH1, PIM1, RNF8, CCDC167, ZFAND3, ZFAND3-DT, BTBD9, GLO1, SAYSD1, KIF6, ENSG00000237947, UNC5CL, TREML2, LINC01276, FOXP4, FOXP4-AS1, TOMM6, USP49, BYSL, CCND3, TAF8, C6orf132, TRERF1, PEX39, CNPY3,
ENSG00000287825, GNMT, PEX6, KLHDC3, MEA1, RRP36, CUL7, SRF, CUL9, DNPH1, DLK2, POLR1C, LRRC73, YIPF3, XPO5, POLH, MRPS18A, VEGFA, AL136131.3, ENSG00000183239, SLC29A1, SLC35B2, NFKBIE, DRC5, RUNX2,
ENSG00000271857, CLIC5, ENPP4, AL035701.1, RCAN2, RCAN2-DT, CYP39A1, SLC25A27, ENSG00000164393, ADGRF4, C6orf141, EFHC1, TMEM14A, CILK1, GCM1, GCLC, LRRC1, LRRC1-DT, SACK1B, COL21A1, DST, ENSG00000231441, BEND6, BAG2, ENSG00000226803,
RAB23, PRIM2, ENSG00000227706, AL713998.4, COL19A1, LMBRD1, SDHAF4, SMAP1, B3GAT2, OGFRL1, LINC00472, RIMS1, KCNQ5, ENSG00000285844, KHDC1, KHDC1-AS1, ENSG00000243501, CGAS, SLC17A5, CD109, CD109-AS1, COL12A1, CDC50A, TMEM30A-DT, MYO6,
MEI4, LCA5, AL391840.3, ELOVL4, LOC124901351, TENT5A, IBTK, PGM3, RWDD2A, ME1, PRSS35, SNAP91, CYB5R4, SYNCRIP, ENSG00000271793, ZNF292, LOC124901355, ENSG00000111850, LOC124901528, CNR1, PNRC1, PNRC1-DT, SRSF12, PM20D2, PM20D2-AS1,
UBE2J1, RRAGD, BACH2, ENSG00000260271, MAP3K7, EPHA7, ENSG00000287683, ENSG00000289081, FUT9, GPR63, NDUFAF4, KLHL32, POU3F2, FBXL4, FAXC, COQ3, PNISR, ENSG00000228506, TSTD3P, GRIK2, POPDC1, POPDC1-AS1, POPDC3, PREP, ENSG00000286084,
PRDM1, LINC02532, CD24, BEND3, SOBP, SEC63, ENSG00000272476, OSTM1, SNX3, ENSG00000286562, ENSG00000219565, ARMC2, SESN1, CEP57L1, CCDC162P, CD164, AL359711.2, SMPD2, PPIL6, MICAL1, ZBTB24, ZBTB24-DT, FIG4, AK9, GPR6,
SLC16A10, SLC60A2, SLC60A2-DT, REV3L, TRAF3IP2-AS1, TRAF3IP2, FYN, FYN-DT, HDAC2, ENSG00000228624, HS3ST5, DSE, TSPYL4, RWDD1, ENSG00000289304, RSPH4A, DCBLD1, SLC35F1, CEP85L, ASF1A, MCM9, AL137009.1, FAM184A, ENSG00000220139, SERINC1,
PKIB, ENSG00000279114, SMPDL3A, NKAIN2, TPD52L1, ENSG00000286299, HDDC2, HEY2, HEY2-AS1, NCOA7, HINT3, TRMT11, RSPO3, RNF146, ARHGAP18, L3MBTL3, EPB41L2, AKAP7, RPL21P67, MED23, ENPP3, ENPP1, STX7, TAAR2, SLC18B1,
RPS12, SNORD101, EYA4, TBPL1, LOC128092253, ENSG00000216753, SGK1, MYB, PDE7B, MAP7, MAP7-AS1, MAP3K5, PEX7, SLC35D3, IFNGR1, RPSAP42, PERP, ARFGEF3, LOC124900217, REPS1, ABRACL, HECA, LINC01625, ADGRG6, AIG1,
PEX3, ADAT2, RNA5SP221, FUCA2, PHACTR2, LTV1, PLAGL1, STX11, UTRN, ENSG00000217612, EPM2A, AL023806.1, FBXO30, EPM2A-DT, SHPRH, RAB32, ADGB, ADGB-DT, STXBP5, AL359382.1, SASH1, UST, ENSG00000236591, PPIL4, AL078581.3,
NUP43, LRP11-AS1, RAET1E, ENSG00000285991, RAET1K, ULBP3, PPP1R14C, IYD, MTHFD1L, AKAP12, ESR1, ENSG00000226193, SYNE1, MTRF1L, RGS17, ENSG00000288520, CNKSR3, LOC101928868, TIAM2, LOC105378073, ENSG00000220347, ARID1B, LOC115308161, SNX9, SYNJ2,
TMEM181, EZR, AL627422.2, RSPH3, TAGAP-AS1, IGF2R, ENSG00000287656, LPAL2, MAP3K4, MAP3K4-AS1, LOC124901457, DKFZp451B082, AL031121.3, QKI, ENSG00000270419, LOC107986669, RPS6KA2, RNASET2, ENSG00000249141, LINC01558, AFDN, SMOC2, ENSG00000223485, ENSG00000226445, PHF10,
AL596442.2, PSMB1, TBP, PDCD2, LOC105375118, PDGFA, DNAAF5, PRKAR1B, SUN1, GET4, ADAP1, COX19, AC073957.1, GPR146, ZFAND2A, ZFAND2A-DT, MICALL2, ENSG00000225981, AC102953.2, TMEM184A, LOC105375303, ELFN1, MAD1L1, SNX8, EIF3B,
CHST12, LFNG, IQCE, LOC107986760, TTYH3, AMZ1, PFDN4P1, GNA12, CARD11-AS1, AC073316.2, SDK1, AC072054.1, AC092428.1, AP5Z1, RADIL, RNF216P1, OR10AH1P, WIPI2, ENSG00000188365, AC093620.1, TNRC18, LINC02983, ACTB, AC006483.2, RNF216,
EIF2AK1, AC004895.1, CYTH3, FAM220A, SMIM10L3, RAC1, ZDHHC4, ZNF853, ZNF316, ENSG00000236712, MIOS, ENSG00000272894, AC004948.1, RPA3, UMAD1, ENSG00000283549, ICA1, ENSG00000229970, ENSG00000244239, PHF14, TMEM106B, SCIN, LOC107986768, ARL4A, ANKMY2,
BZW2, TSPAN13, HDAC9, TWIST1, AC003986.3, POLR1F, MACC1, GIRGL, ITGB8, ABCB5, SP4, ENSG00000290069, RAPGEF5, SNHG26, KLHL7, ENSG00000230658, NUP42, MALSU1, TRA2A, CCDC126, FAM221A, AC006026.3, PALS2, CYCS, SPMIP4,
ENSG00000288962, CBX3, HNRNPA2B1, SNX10, SNX10-AS1, LINC02981, SKAP2, HOXA1, HOTAIRM1, ENSG00000276528, HOXA4, HOXA5, HOXA10, HOXA10-HOXA9, HOXA11, HOXA11-AS, ENSG00000273961, HIBADH, TAX1BP1, TAX1BP1-AS1, JAZF1, ENSG00000234336, CPVL, CHN2, PRR15,
ENSG00000223813, ENSG00000225264, DPY19L2P3, WIPF3, ENSG00000227014, SCRN1, FKBP14, MTURN, LOC105375216, NOD1, GGCT, ENSG00000196295, ENSG00000290103, LOC107986782, AVL9, ENSG00000237004, RP9P, FKBP9, NT5C3A, BBS9, RP9, ENSG00000228015, BMPER, AC009262.1, DPY19L1,
ENSG00000287249, HERPUD2, HERPUD2-AS1, LINC03013, ENSG00000274328, ENSG00000234457, MATCAP2, ANLN, ELMO1-AS1, EPDR1, ENSG00000231916, TRGV9, TRGV1, AMPH, YAE1-DT, YAE1, RALA, AC004837.4, RN7SL496P, CDK13, ENSG00000259826, INHBA, GLI3, ENSG00000290065, PSMA2,
MRPL32, ENSG00000256646, LOC124901619, URGCP, URGCP-MRPS24, UBE2D4, PGAM2, AC017116.1, MIR6838, POLM, POLD2, CAMK2B, DDX56, TMED4, AC004938.2, ZMIZ2, PPIA, PURB, AC004854.2, SNHG15, FASTKD4, ADCY1, SEPTIN7P2, ENSG00000291208, SYSRN,
IGFBP3, TNS3, LINC02902, C7orf57, DDX43P2, FIGNL1, DDC-AS1, COBL, SEC61G, SEC61G-DT, ENSG00000218586, EGFR, VOPP1, ZNF713, ENSG00000249773, MRPS17, SUMF2, CHCHD2, ENSG00000223559, AC092447.4, ENSG00000290193, MIR3147HG, MIR3147, ENSG00000280225, AC115220.3,
ZNF680, ZNF107, ZNF138, AC073210.3, ENSG00000282381, ZNF92, LINC03129, VKORC1L1, ENSG00000229886, TPST1, RABGEF1P1, KCTD7, ENSG00000284461, ENSG00000289015, GTF2IRD1P1, ENSG00000289177, LOC105375341, AUTS2, CT66, TYW1B, NSUN5, FZD9, BAZ1B, MLXIPL, STX1A,
ENSG00000225969, ABHD11, CLDN3, CLDN4, METTL27, ELN, LIMK1, EIF4H, RFC2, CLIP2, ENSG00000287815, GTF2IRD1, AC211433.2, ENSG00000275121, GTF2IP1, HIP1, CCL26, CCL24, RHBDD2, POR, MIR4651, TMEM120A, STYXL1, MDH2, HSPB1,
ZP3, GSAP, ENSG00000273341, PHTF2, TMEM60, AC074024.1, MAGI2, MAGI2-AS3, SEMA3C, AC005008.2, ENSG00000224134, EIF4EP4, CACNA2D1-AS1, PCLO, SEMA3E, SEMA3D, GRM3, CROT, TP53TG1, ENSG00000273623, ENSG00000276185, RUNDC3B, DBF4, SLC25A40, ADAM22,
SRI, AC003991.1, CDK14, AC002456.1, AC002458.1, FZD1, AC079760.1, AKAP9, CYP51A1, CYP51A1-AS1, ANKIB1, KRIT1, ENSG00000285953, ENSG00000289027, GATAD1, TMBIM7P, PEX1, RBM48, CDK6, CALCR, GNGT1, TFPI2, ENSG00000234695, CASD1, SGCE,
PEG10, ENSG00000219807, PPP1R9A, SLC25A13, DLX5, CCZ1P1, ENSG00000284707, LMTK2, BHLHA15, BRI3, AC093799.1, BAIAP2L1, TRRAP, SMURF1, ARPC1A, ENSG00000284292, LOC105375421, ARPC1B, ZNF394, ZKSCAN5, ZBED8L, ZSCAN25, ZKSCAN1, COPS6, MCM7,
AP4M1, MBLAC1, AC073842.2, TRAPPC14, MIR4658, PVRIG, PPP1R35, PPP1R35-AS1, ENSG00000289760, TSC22D4, AGFG2, LRCH4, FBXO24, PCOLCE, PCOLCE-AS1, MOSPD3, ACTL6B, GNB2, GIGYF1, POP7, EPHB4, SLC12A9, SLC12A9-AS1, TRIP6, MIR6875,
UFSP1, ACHE, MUC12-AS1, RN7SKP54, TRIM56, SERPINE1, AP1S1, VGF, DGAT2L7P, PLOD3, ZNHIT1, LNCPRESS1, IFT22, CUX1, ENSG00000252824, ARMC10, PMPCB, DNAJC2, PSMC2, ENSG00000235354, SLC26A5, ORC5, LHFPL3, ENSG00000271482, ENSG00000242154,
SRPK2, PUS7, RINT1, ATXN7L1, SYPL1, NAMPT, NAMPT-AS1, PRKAR2B, ENSG00000243193, HBP1, DLD, LAMB1, NRCAM, LSMEM1, SAMTOR, TES, ENSG00000279086, CAV2, CAV2-DT, CAV1, CAPZA2, ENSG00000004866, ST7-OT4, ST7-AS1, ENSG00000273571,
ENSG00000273596, ENSG00000288635, ING3, CPED1, FAM3C, AASS, ENSG00000234418, CADPS2, IQUB, NDUFA5, WASL, WASL-DT, GPR37, ENSG00000224897, GRM8, GCC1, ARF5, PAX4, SND1, ENSG00000240790, LRRC4, AC018635.2, RBM28, RNU7-27P, PRRT4,
IMPDH1, HILPDA, HILPDA-AS1, ENSG00000273184, METTL2B, RNA5SP242, RNA5SP243, CALU, CCDC136, AC011005.4, AHCYL2, STRIP2, LOC105375501, ENSG00000290319, ZC3HC1, KLHDC10, TMEM209, COPG2, AC234644.2, KLF14, LINC-PINT, MKLN1, PODXL, PLXNA4, LOC100506937,
ENSG00000273297, AKR1B15, CYREN, AC083862.3, WDR91, ENSG00000290805, STMP1, AC015987.1, DGKI, ENSG00000289438, CREB3L2, TRIM24, ENSG00000234658, SVOPL, ATP6V0A4, TMEM213, ZC3HAV1L, ZC3HAV1, UBN2, LUC7L2, FMC1, FMC1-LUC7L2, KLRG2, TBXAS1, HIPK2,
PARP12, KDM7A, KDM7A-DT, RNU6-797P, ENSG00000270512, ADCK2, BRAF, MRPS33, TMEM178B, AGK, AGK-DT, OR9A4, TAS2R38, ENSG00000279223, GSTK1, CASP2, ENSG00000231840, ZYX, FAM131B-AS2, MIR6892, EPHA1-AS1, EPHA1, TCAF1, TPK1, CUL1,
AC005229.4, EZH2, PDIA4, ENSG00000271664, LOC155060, AC073314.1, ZNF467, ATP6V0E2, ATP6V0E2-AS1, AC093458.1, ENSG00000279536, ACTR3C, LRRC61, REPIN1, ENSG00000289052, KCNH2, AGAP3, ABCF2, ABCF2-H2BK1, CHPF2, SMARCD3, WDR86, RHEB, PRKAG2, ENSG00000290095,
GALNT11, LINC01003, ACTR3B, ENSG00000289146, ENSG00000214106, PAXIP1, PAXIP1-DT, HTR5A, LOC105375587, INSIG1, INSIG1-DT, LOC105375594, RNF32, RNF32-DT, NOM1, ENSG00000243479, UBE3C, LOC105375610, ENSG00000225365, PTPRN2, LINC01022, MIR5707, NCAPG2, ESYT2, VIPR2,
FBXO25, AGPAT5, ENSG00000249898, PRAG1, LINC02950, MFHAS1, MSRA, ENSG00000260093, AC034111.2, PRSS51, RP1L1, ENSG00000253695, PINX1, MIR598, XKR6, MTMR9, AF131216.4, TDH-AS1, FAM167A, ENSG00000269954, NEIL2, FDFT1, AC069185.1, CTSB, LONRF1,
TRMT9B, C8orf48, TUSC3, ZDHHC2, MTMR7, SLC7A2, ENSG00000279271, ENSG00000280453, SLC7A2-IT1, PDGFRL, ASAH1, ENSG00000245281, NAT2, PSD3, SH2D4A, CSGALNACT1, INTS10, AC023403.1, FHIP2B, HR, HRURF, LGI3, BMP1, SLC39A14, PPP3CC,
SORBS3, PDLIM2, ENSG00000248235, CCAR2, BIN3, LOC105379321, AC105046.2, ENSG00000253125, RHOBTB2-AS1, TNFRSF10B, TNFRSF10B-AS1, LOC254896, ENSG00000284956, TNFRSF10C, CHMP7, R3HCC1, LOXL2, ENTPD4, ENSG00000253390, AC107373.2, AC107373.3, KCTD9, CDCA2, PPP2R2A, BNIP3L,
SDAD1P1, DPYSL2, PNMA2, ADRA1A, TRIM35, PTK2B, EPHX2, CLU, ENSG00000253560, MIR3622B, MIR3622A, CCDC25, PBK, LOC100130612, ELP3, ZNF395, AC025871.2, INTS9, HMBOX1, LEPROTL1, ENSG00000289334, RBPMS, RBPMS-AS1, TEX15, WRN,
PURG, NRG1, ENSG00000247134, MAK16, TTI2, SNORD13, RNF122, LINC01605, AC124067.4, ZNF703, ERLIN2, LOC102723701, PLPBP, BRF2, EIF4EBP1, AC084024.3, PLEKHA2, ADAM9, TM2D2, GINS4, GPAT4, ENSG00000253133, ANK1, KAT6A, ENSG00000271938,
ENSG00000289603, AP3M2, AC103724.3, IKBKB, IKBKB-DT, POLB, SLC20A2, THAP1, ENSG00000286837, RNF170, HOOK3, MIR4469, FNTA, POMK, HGSNAT, CYP4F44P, ASNSP1, ENSG00000254348, ENSG00000215177, ENSG00000290028, ENSG00000253330, SPIDR, CEBPD, ENSG00000287959, UBE2V2,
ENSG00000289275, ENSG00000253455, ENSG00000253702, SNAI2, ENSG00000288761, PCMTD1, ENSG00000228801, ENSG00000274295, AC022034.4, LINC02984, NREPP2, ATP6V1H, RGS20, TGS1, TMEM68, LYN, RPS20, SNORD54, ENSG00000253603, CHCHD7, PLAG1, SDR16C5, BPNT2, LOC101929488, ENSG00000253821,
UBXN2B, NSMAF, RAB2A, ENSG00000251396, AC068389.1, CLVS1, ASPH, MIR4470, ENSG00000254119, NKAIN3, ENSG00000285971, AC090577.1, YTHDF3, ENSG00000270673, ARMC1, MTFR1, DNAJC5B, VCPIP1, C8orf44-SGK3, SGK3, MCMDC2, ENSG00000245910, PPP1R42, CSPP1, COPS5,
ARFGEF1, ARFGEF1-DT, C8orf34, C8orf34-AS1, SLCO5A1, SLCO5A1-AS1, ENSG00000247570, NCOA2, TRAM1, LACTB2-AS1, LACTB2, XKR9, ENSG00000285579, EYA1, TERF1, ENSG00000254105, STAU2, LOC105375903, JPH1, HNF4G, ZC2HC1A, ENSG00000286675, IL7, ENSG00000285744, LINC01607,
LOC124902076, LOC124901966, TPD52, MIR5708, ZBTB10, AC009812.1, AC012533.1, ENSG00000289242, FABP5, ENSG00000254027, ZFAND1, CHMP4C, RALYL, E2F5, AC011773.1, ENSG00000260493, CA13, ENSG00000258256, CA2, ENSG00000253549, AC100801.1, SLC7A13, WWP1, WWP1-AS1, RMDN1,
CPNE3, MMP16, ENSG00000253553, RIPK2, PARAIL, OSGIN2, NBN, DECR1, TMEM64, LOC124906712, LOC105375635, C8orf88, PIP4P2, OTUD6B, OTUD6B-AS1, RUNX1T1, TRIQK, CIBAR1, CIBAR1-DT, RBM12B, RBM12B-DT, RBM12B-AS1, RAD54B, VIRMA, VIRMA-DT,
ENSG00000261437, ESRP1, DPY19L4, INTS8, PLEKHF2, CFAP418, CFAP418-AS1, GDF6, MTERF3, PTDSS1, ENSG00000253105, SDC2, MTDH, AP002982.2, LAPTM4B, ENSG00000270861, MATN2, ENSG00000278914, ENSG00000253468, RPL19P14, STK3, OSR2, AC016877.3, SPAG1, RNF19A,
SLEAR, ENSG00000253395, ENSG00000202360, ZNF706, LINC02844, GRHL2, GRHL2-DT, ENSG00000289048, NCALD, MIR5680, RRM2B, ENSG00000246263, UBR5, ENSG00000253669, FZD6, LOC105369147, ENSG00000253477, ENSG00000253997, OXR1, ENSG00000253582, RSPO2, EIF3E, EMC2, TRMT10BP1, AC021237.1,
EBAG9, EBAG9UORF, SYBU, ENSG00000248050, KCNV1, AC027451.1, AC025366.1, TRPS1, EIF3H, UTP23, RAD21, RAD21-AS1, MIR3610, AARD, MED30, EXT1, TNFRSF11B, TAF2, AP005717.2, DSCC1, DEPTOR, ENSG00000245330, SNTB1, ENSG00000272502, AC068413.1,
HAS2-AS1, AC016405.2, ZHX2, ENSG00000272384, AC068228.3, SACK1A, ENSG00000253258, ATAD2, KLHL38, FAM91A1, FER1L6-AS1, TMEM65, RNF139, RNF139-DT, NDUFB9, TATDN1, MTSS1, SQLE, SQLE-DT, TRIB1, ENSG00000253438, CCAT2, MYC, PVT1, MIR1204,
AC100822.1, ENSG00000229140, GSDMC, CYRIB, ENSG00000253720, ASAP1, EFR3A, KCNQ3, PHF20L1, NDRG1, ENSG00000277576, AC083843.2, KHDRBS3, AC040914.1, COL22A1, KCNK9, TRAPPC9, AC107375.1, ENSG00000280326, AGO2, ENSG00000280303, PTK2, DENND3, DENND3-AS1, TSNARE1,
AC134682.1, JRK, SLURP2, ENSG00000253421, GPIHBP1, ZFP41, ENSG00000264668, GLI4, ZNF696, ENSG00000272172, TOP1MT, MAFA, NRBP2, EPPK1, GRINA, SPATC1, OPLAH, EXOSC4, AC109322.1, MIR6847, ENSG00000290230, GPAA1, MROH1, HSF1, BOP1,
AC233992.1, SCRT1, SLC52A2, CATSPERQ, ENSG00000271698, FBXL6, CPSF1, AC233992.3, ZFTRAF1, AC084125.1, KIFC2, PPP1R16A, ZNF34, RPL8, MIR6850, ZNF517, COMMD5, ZNF250, DOCK8, AL158832.1, LOC124902108, KANK1, DMRT2, SMARCA2, SLC1A1,
PLPP6, AK3, AL353151.2, RCL1, KLF4P1, BRD10, MIR4665, RANBP6, LINC02851, AL354707.1, KDM4C, ACTG1P14, AL513412.1, MPDZ, AL162386.2, NFIB, AL137017.1, ENSG00000237137, RNU6-559P, TTC39B, CCDC171, BNC2-AS1, ACER2, AL391834.3, ENSG00000231909,
MLLT3, HACD4, MTAP, ENSG00000264545, TUBB8P1, CDKN2A, CDKN2B-AS1, AL449423.1, CDKN2B, AL157937.1, TUSC1, CAAP1, IFT74-AS1, MOB3B, ENSG00000285103, LINGO2, TZMP1, TOPORS, ENSG00000288684, AQP7, LOC105376020, SUGT1P1, ANKRD18B, UBE2R2, UBE2R2-AS1,
ENSG00000227383, ENHO, RPP25L, DCTN3, ARID3C, GALT, ENSG00000258728, LOC730098, AL162231.2, ENSG00000261215, ENSG00000288583, PHF24, PIGO, PIGO-AS1, UNC13B, RUSC2, CCDC107, RMRP, ARHGEF39, GBA2, RGP1, AL133410.2, FAM221B, ENSG00000285645, RECK,
GLIPR2, CLTA, GNE, AL450267.1, PAX5, AL512604.3, EBLN3P, ZBTB5, POLR1E, FBXO10, SHB, ENSG00000291061, ENSG00000180071, ENSG00000204860, ENSG00000229273, GLIDR, FRG1HP, RNA5SP283, LINC01410, AL512625.3, ENSG00000184523, AL512625.2, PIP5K1B, PABIR1, TJP2,
ENTREP1, APBA1, AL162412.1, SMC5, ENSG00000268364, KLF9, ENSG00000289159, CEMIP2, ABHD17B, C9orf85, LINC01504, ZFAND5, ENSG00000288865, RORB, TRPM6, C9orf40, ENSG00000203321, CARNMT1, GCNT1, PCA3, PRUNE2, VPS13A, VPS13A-AS1, GNA14, GNAQ,
CEP78, ENSG00000289440, PSAT1, AL161782.1, TLE1, TLE1-DT, RASEF, AL499602.1, IDNK, GKAP1, LOC124900638, KIF27, HNRNPK, NTRK2, AL353743.2, KIF27P2, GOLM1, TUT7, ENSG00000235819, GAS1, DAPK1, CTSL, ENSG00000287750, SPIN1, NXNL2,
S1PR3, ENSG00000231799, GADD45G, BX470209.1, LINC01508, SYK, NFIL3, ROR2, RPL21P82, SPTLC1, CENPP, NOL8, BICD2, ANKRD19P, LOC101929748, ENSG00000288271, ALOX15P2, SUSD3, LOC101927993, NINJ1, AL390760.1, WNK2, FAM120A, FAM120AOS, ENSG00000289031,
PHF2, MIR548AU, AOPEP, AL157936.1, ENSG00000229345, ERCC6L2-AS1, ERCC6L2, HSD17B3-AS1, RNU6-1160P, SLC35D2, AL133477.2, ZNF367, CDC14B, PRXL2C, CTSV, AL590705.1, ENSG00000254483, SUGT1P4-STRA6LP, XPA, TRMO, ANP32B, TRIM14, CORO2A, TBC1D2, ANKS6,
TGFBR1, SEC61B, ALG2, ENSG00000271086, AL359710.1, STX17, ENSG00000255145, RNF20, PGAP4, NIPSNAP3A, AL359182.1, ABCA1, CT70, SLC44A1, FSD1L, FKTN, FKTN-AS1, ENSG00000279609, TAL2, TMEM38B, ENSG00000200131, AL359552.1, ENSG00000289987, KLF4, RNU6-1064P,
LOC100288416, CTNNAL1, TMEM245, PTPN3, PALM2AKAP2, TXN, SVEP1, LPAR1, ZNF483, AL135787.1, PTGR1, LRRC37A5P, DNAJC25, DNAJC25-GNG10, GNG10, SHOC1, UGCG, SUSD1, PTBP3, HSDL2, KIAA1958, ENSG00000230185, SNX30, SNX30-DT, FAM225B,
SLC31A2, WDR31, BSPRY, ALAD, RGS3, ENSG00000282897, ENSG00000227482, ZNF618, AMBP, KIF12, COL27A1, AKNA, AL138895.1, WHRN, TMEM268, TNFSF15, AL691420.1, ASTN2-AS1, TRIM32, ASTN2, CDK5RAP2, FBXW2, B3GALT9, PSMD5, TRAF1,
CNTRL, GSN, AL513122.2, STOM, LOC102723324, DAB2IP, TTLL11, RBM18, MRRF, PTGS1, PDCL, ZBTB26, RABGAP1, ENSG00000286718, MIR600, STRBP, MIR601, LHX2, AC006450.1, NEK6, PSMB7, ARPC5L, ENSG00000289285, SCAI, MAPKAP1,
LOC101929116, MVB12B, AL356309.2, AL161731.1, ZBTB43, ZBTB34, RALGPS1, SLC2A8, LRSAM1, RPL12, NIBAN2, STXBP1, TTC16, PTRH1, SH2D3C, CDK9, MIR3960, MIR2861, ENG, AK1, ST6GALNAC6, ST6GALNAC6-1, ST6GALNAC4, PIP5KL1, EEIG1,
SLC25A25, NAIF1, AL360268.1, ENSG00000234771, BBLN, TRUB2, COQ4, URM1, CERCAM, ODF2, GLE1, SPTAN1, LOC101929270, SET, ENSG00000234705, PKN3, ZDHHC12, ENSG00000223478, ZER1, TBC1D13, ENDOG, LRRC8A, KYAT1, NUP188, DOLK,
SH3GLB2, DOLPP1, AL592211.2, CRAT, PTPA, AL161785.2, ENSG00000179082, AL353803.5, LINC01503, NTMT1, C9orf50, ASB6, PRRX2, PTGES, UBE2V1P4, TOR1B, TOR1A, C9orf78, USP20, ENSG00000224988, ENSG00000288956, FNBP1, HMCN2, FUBP3, EXOSC2,
FIBCD1, NUP214, ENSG00000226987, PRRC2B, POMT1, PRRT1B, RAPGEF1, NTNG2, SETX, TTF1, CFAP77, GTF3C4, DDX31, GFI1B, CELP, ENSG00000290769, RALGDS, SURF1, SURF2, SURF4, STKLD1, REXO4, SLC2A6, ADAMTSL2, FAM163B,
SARDH, VAV2, BRD3OS, BRD3, RNU6ATAC, RXRA, MIR4669, COL5A1, OLFM1, PPP1R26, PAEP, NACC2, LINC02846, TMEM250, LOC107987142, CCDC187, GPSM1, INPP5E, SEC16A, NOTCH1, NALT1, MIR4674, EGFL7, AGPAT2, SNHG7,
TMEM141, ENSG00000272896, ENSG00000272679, ENSG00000273066, RABL6, CCDC183-AS1, PHPT1, ENSG00000288873, TRAF2, MIR4479, PTGDS, ENSG00000284341, ENSG00000148362, CLIC3, NPDC1, SAPCD2, UAP1L1, DPP7, MIR3621, LRRC26, RNF229, CYSRT1, RNF224, NELFB, EXD3,
NOXA1, PNPLA7, MRPL41, DPH7, ZMYND19, ARRDC1, ENSG00000283411, ENSG00000290588, MT-ND1, MT-TL1, MT-ND2, MT-TI, MT-TQ, MT-TM, MT-ND5, MT-TH, MT-TS2, MT-TL2, MT-ND6, MT-CYB, MT-TE, MT-TT, MT-TP, GYG2, ARSD,
PRKX, STS, PUDP, MIR4767, ANOS1, TBL1X, SHROOM2, WWC3, CLCN4, MID1, HCCS-DT, HCCS, MSL3, ENSG00000282840, PRPS2, TMSB4X, LINC02154, TCEANC, GPM6B, GEMIN8, ASB9, PIR, ACE2, CLTRN, ENSG00000285602,
CA5BP1, ZRSR2, AP1S2, CTPS2, SYAP1, TXLNG, RBBP7, REPS2, NHS, SCML1, CDKL5, PPEF1, PHKA2, ENSG00000286724, PDHA1, SH3KBP1, BCLAF3, EIF1AX-AS1, EIF1AX, MBTPS2, SMS, ENSG00000289084, ACOT9, SAT1, SAT1-DT,
LOC127933115, KLHL15, PDK3, PCYT1B, POLA1, ENSG00000228933, TMEM47, ENSG00000235510, XK, DYNLT3, SRPX, RPGR, ENSG00000238123, LINC01281, ENSG00000289570, BCOR, CXorf38, ENSG00000223714, CASK, MAOA, MAOB, NDP-AS1, KDM6A, ENSG00000231566, ENSG00000236751,
CHST7, SLC9A7, RP2, JADE3, ENSG00000288759, NDUFB11, RBM10, UBA1, ENSG00000235636, ARAF, ENSG00000289890, TIMP1, SYN1, CFP, ENSG00000283743, ELK1, UXT, UXT-AS1, ZNF182, SPACA5, ZNF630, AC244636.3, PORCN, PORCN-DT, RBM3,
AC115618.1, WDR13, WAS, AC231533.1, GLOD5, HDAC6, ERAS, PQBP1, TIMM17B, SLC35A2, PIM2, CCDC120, WDR45, PLP2, PRICKLE3, PPP1R3F, ENSG00000286181, ENSG00000290184, USP27X-DT, USP27X, CLCN5, FAM156A, GPR173, TSPYL2, IQSEC2,
MPV17L2P1, SMC1A, RIBC1, HSD17B10, HUWE1, WNK3, TSR2, FGD1, GNL3L, MAGED2, VCF2, RRAGB, UBQLN2, NBDY, SPIN3, SPIN2B, AL022157.1, ARHGEF9, LOC128031833, AMER1, AL356317.2, MSN, AR, OPHN1, EFNB1,
PJA1, NALF2, IGBP1, KIF4A, PDZD11, DLG3, DLG3-AS1, SNX12, MED12, LOC107985688, INGX, ERCC6L, RPS4X, CITED1, PHKA1, NAP1L2, ENSG00000230146, SLC16A2, NEXMIF, PBDC1, PGK1, ATP7A, ENSG00000248503, BRWD3, LOC124905202,
SH3BGRL, HMGN5, RPS6KA6, APOOL, POF1B, PABPC5, PABPC5-AS1, FAM133A, NAP1L3, DIAPH2, RPA4, TSPAN6, SYTL4, CSTF2, XKRX, TRMT2B, CENPI, TAF7L, TIMM8A, ARMCX1, ARMCX6, ARMCX3, ENSG00000228275, ARMCX2, ZMAT1,
BEX5, TMSB15A, ARMCX5, ARMCX5-GPRASP2, GPRASP2, GPRASP3, BEX4, BEX2, BEX3, TMEM31, RAB9B, ENSG00000288597, FAM199X, IL1RAPL2, NRK, RADX, MORC4, ENSG00000289923, TSC22D3, NCBP2L, MID2, LOC101928335, PSMD10, ATG4A, NXT2,
AMMECR1, AMOT, PLS3, PLS3-AS1, SLC6A14, IL13RA1, LINC01285, LONRF3, PGRMC1, LINC03098, SLC25A5, SLC25A5-AS1, STEEP1, UBE2A, SOWAHD, RPL39, LOC107985694, UPF3B, NKAP, ENSG00000282933, ENSG00000101883, NKAPP1, ZBTB33, TMEM255A, GLUD2,
XIAP, STAG2, ENSG00000232412, DCAF12L2, ENSG00000234592, APLN, ZDHHC9, ELF4, AIFM1, AL139234.1, RAB33A, FIRRE, ENSG00000228089, STK26, RAP2C, RAP2C-AS1, MBNL3, HS6ST2, GPC4, GPC3, PHF6, HPRT1, PABIR3, PABIR2, RTL8B,
RTL8C, RTL8A, SMIM10L2A, INTS6L, INTS6L-AS1, FHL1, MAP7D3, BRS3, HTATSF1, RBMX, ENSG00000291054, ZIC3, FGF13, HAPSTR2, LDOC1, SPANXA2-OT1, SLITRK4, FMR1, FMR1-AS1, ENSG00000274086, AFF2, AC002368.1, IDS, HMGB3, KC877982.1,
MAGEA10, ENSG00000231937, LOC100533997, NSDHL, CETN2, ENSG00000063587, PNMA6E, TREX2, HAUS7, ENSG00000260081, CCNQ, BCAP31, ABCD1, PLXNB3, SRPK3, L1CAM, ENSG00000284987, TMEM187, IRAK1, MIR718, MECP2, FLNA, RPL10, AC245140.2, DNASE1L1,
TAFAZZIN, FAM50A, LAGE3, UBL4A, IKBKG, G6PD, DKC1, SNORA56, MPP1, SMIM9, FUNDC2, CMC4, BRCC3, MTCP1, ENSG00000235991, VBP1, RAB39B, SPRY3, TMLHE, ENSG00000114374
